Compounds and their targets, Probes & Drugs
Organism: Homo sapiens

ERYTHRIBYSSIN A: PTPN1 (biochemical pActivity 4.71)
SIGMOIDIN B: PTPN1 (biochemical pActivity 4.71)
PD182552: PTPN1 (biochemical pActivity 4.72)
BURTTINONE: PTPN1 (biochemical pActivity 4.72)
SPATHODIC ACID: PTPN1 (biochemical pActivity 4.73)
ABYSSININ II: PTPN1 (biochemical pActivity 4.76)
PRUNIN: PTPN1 (biochemical pActivity 4.76); SLCO2B1 (cellular pActivity 4.0)
PD005374: PTPN1 (biochemical pActivity 4.77)
CYPERIN: PTPN1 (biochemical pActivity 4.77)
PD006073: PTPN1 (biochemical pActivity 4.8)
ABYSSINOFLAVANONE VII: PTPN1 (biochemical pActivity 4.8)
Abyssinone-IV: PTPN1 (biochemical pActivity 4.8)
Methyl3beta-hydroxyolean-12-en-27-oate: PTPN1 (biochemical pActivity 4.8)
ENOXOLONE: PTPN1 (biochemical pActivity 4.81)
PD127749: PTPN1 (biochemical pActivity 4.82); CDC25B (biochemical pActivity 5.61; cellular pActivity 4.47)
SYRINGARESINOL: PTPN1 (biochemical pActivity 4.82); PPARD (biochemical pActivity 4.74; cellular pActivity 4.56)
Abyssinone-VI-4-O-methyl ether: PTPN1 (biochemical pActivity 4.83)
Chrodrimanin H: PTPN1 (biochemical pActivity 4.83)
FORMYLCHROMONE: PTPN1 (biochemical pActivity 4.83); PTPN2 (biochemical pActivity 4.83)
PD130606: PTPN1 (biochemical pActivity 4.84)
PD181373: PTPN1 (biochemical pActivity 4.84)
SIGMOIDIN A: PTPN1 (biochemical pActivity 4.84)
SPI-112: PTPN1 (biochemical pActivity 4.84); PTPN11 (biochemical pActivity 6.0); PTPN6 (biochemical pActivity 4.74)
Panaxatriol: PTPN1 (biochemical pActivity 4.85)
Methyl 3beta-hydroxyolean-12-en-28-oate: PTPN1 (biochemical pActivity 4.85)
SIGMOIDIN F: PTPN1 (biochemical pActivity 4.85)
ENOXOLONE: PTPN1 (biochemical pActivity 4.86)
KUWANON V: PTPN1 (biochemical pActivity 4.86); EPAS1 (cellular pActivity 5.02); HIF1A (cellular pActivity 5.02)
Isosakuranetin: PTPN1 (biochemical pActivity 4.88)
PD180260: PTPN1 (biochemical pActivity 4.89)
PD181282: PTPN1 (biochemical pActivity 4.89)
MADECASSIC ACID: PTPN1 (biochemical pActivity 4.91); CYAC (biochemical pActivity 4.0)
Panaxtriol: PTPN1 (biochemical pActivity 4.92)
MAO-A inhibitor 1: PTPN1 (biochemical pActivity 4.92)
PD181232: PTPN1 (biochemical pActivity 4.93)
ROTUNGENIC ACID: PTPN1 (biochemical pActivity 4.96)
α-Amyrin: PTPN1 (biochemical pActivity 4.96)
ENOXOLONE: PTPN1 (biochemical pActivity 5.0); PYGM (biochemical pActivity 4.18)
CHROMOTROPATE: PTPN1 (biochemical pActivity 5.01); PTP1 (biochemical pActivity 5.19)
CHROMOTROPATE: PTPN1 (biochemical pActivity 5.01); PTP1 (biochemical pActivity 5.19)
